cytosolic ribosome
Xenopus laevis, Gene Ontology annotations

A ribosome located in the cytosol.

Identifier: GO:0022626
Parent terms: is a ribosome; part of cytosol
Child terms with annotated genes: cytosolic large ribosomal subunit (35); cytosolic small ribosomal subunit (9)
Aspect: cellular component
Evidence codes: IEA electronic annotation; ISS sequence or structural similarity

Genes annotated directly (1):
- rnf10.S (ring finger protein 10 S homeolog): is active in, ISS

Genes annotated directly: located in, IEA (22):
rps3.L, rps21.S, rps19.S, rps16.S, rps28.L, rpl5.S, rpl17.S, rps17.L, rps23.S, rps19.L, rps10.L, rps8.S, rps5.S, rps25.L, rpl17.L, rps16.L, rps10.S, rps5.L, rps26.S, rps3.S, rps21.L, rps26.L

Further genes annotated to more specific terms (42):
rpl12.S rps2.L rpl23a.L rpl7a.S rpl18a.L rpl19.S rplp2.S rpl7a.L rpl8.L rpl35a.S rpl35.L rpl37a.L rpl18.L rps14.L rps24.L rps3a.L rpl18.S rpl23a.S rpl7.S rpl5.L rpl3.L rpl12.L rpl27a.L rpl35.S rpl18a.S
rplp1.L rpl3.S rpl30.S rpl37.S rplp2l.S rpl21.L rpl7.L rps3a.S rpsa.S rps2.S rpl8.S rplp2.L rpsa.L rpl19.L rpl37.L rpl30.L rpl27a.S
